nasopharyngeal carcinoma
Homo sapiens, Harmonizome dataset GAD Gene-Disease Associations

A pharynx cancer that is located_in the nasopharynx, the uppermost region of the pharynx or throat, where the nasal passages and auditory tubes join the remainder of the upper respiratory tract. (Human Disease Ontology, DOID_9261)

Set type: disease
Association: gene-disease associations curated from genetic association studies
Measurement: genetic association by data aggregation from genome-wide association and other genetic association studies

Genes (7):
GABBR1 GSTM1 HLA-A HLA-F HSPA1B ITGA9 VEGFA
